# cataract 5 multiple types

Organism: Homo sapiens
Source: Rat Genome Database disease ontology annotations
Evidence codes: EXP inferred from experiment; IAGP association of genotype and phenotype; ISS sequence or structural similarity

A cataract that has material basis in heterozygous mutation in the gene that encodes heat-shock transcription factor-4 (HSF4) on chromosome 16q22.

Genes annotated directly (2):
- HSF4 (heat shock transcription factor 4): EXP from CTD; IAGP from ClinVar; IAGP from OMIM; 11 more
- GFER (growth factor, augmenter of liver regeneration): IAGP from ClinVar PMID:28492532

Identifier: DOID:0110255
Synonyms: CAM; Cataract, Marner Type; CTM; CTRCT5; early onset cataract; HSF4-RELATED DISORDER
Parent terms: is a autosomal dominant disease; is a cataract
